RIC8B
Homo sapiens, miEAA, NPInter mature

microRNAs (7):
hsa-miR-105-3p hsa-miR-30a-3p hsa-miR-30b-3p hsa-miR-30c-1-3p hsa-miR-30d-3p hsa-miR-30e-3p hsa-miR-539-5p
